GO term: negative regulation of autophagosome assembly
Species: Macaca mulatta
Database: Gene Ontology annotations
Description: Any process that stops, prevents or reduces the frequency, rate or extent of autophagosome assembly.
Identifier: GO:1902902
Synonyms: down regulation of autophagic vacuole assembly; down regulation of autophagosome biosynthesis; down regulation of autophagosome formation; down-regulation of autophagic vacuole assembly; down-regulation of autophagosome biosynthesis; down-regulation of autophagosome formation
Parent terms: is a negative regulation of macroautophagy; is a negative regulation of organelle assembly; is a regulation of autophagosome assembly
Regulates: negatively regulates autophagosome assembly
Aspect: biological process
Evidence codes: IBA biological aspect of ancestor; IEA electronic annotation

Genes annotated directly (3):
- TMEM39A (transmembrane protein 39A): involved in, IBA; IEA
- PHF23 (PHD finger protein 23): involved in, IBA; IEA
- MTM1 (myotubularin 1): involved in, IBA

Genes annotated directly: involved in, IEA (7):
- FEZ1 (fasciculation and elongation protein zeta 1)
- FEZ2 (fasciculation and elongation protein zeta 2)
- LRRK2 (leucine rich repeat kinase 2)
- PINK1 (PTEN induced kinase 1)
- SCFD1 (sec1 family domain containing 1)
- SEC22B (SEC22 homolog B, vesicle trafficking protein)
- SMCR8 (SMCR8-C9orf72 complex subunit)
